Organism: Rattus norvegicus
Source: Rat Genome Database disease ontology annotations
Evidence codes: ISO sequence orthology

Genes annotated directly (1):
- Fgfr3 (fibroblast growth factor receptor 3): ISO from OMIM; ISO from ClinVar PMID:10

Disease: SADDAN
A syndrome characterized by severe achondroplasia, developmental delay and acanthosis nigricans that has material basis in heterozygous mutation in the FGFR3 gene on chromosome 4p16.
Identifier: DOID:0111158
Synonyms: SADDAN dysplasia; SADDAN dysplasias; severe achondroplasia with developmental delay and acanthosis nigricans
Parent terms: is a autosomal dominant disease; is a syndrome; is a achondroplasia
